Organism: Mus musculus
Source: MSigDB 2026.2.Mm, Mammalian Phenotype Ontology

Members (11):
Ebf2 En1 Fgf17 Foxb1 Gabrb3 Mid1 Msx2 Npc1 Unc5c Wnt1 Zic3

Gene list: MP_ABNORMAL_CEREBELLUM_ANTERIOR_LOBE_MORPHOLOGY
any structural anomaly of the region of the cerebellum that is anterior to the primary fissure
Exact source: MP:0009960
